Organism: Mus musculus
Source: Alliance of Genome Resources disease annotations
Evidence codes: IEA electronic annotation

Associated genes (2):
- F12 (coagulation factor XII (Hageman factor)): implicated via orthology, IEA based on F12 (Hsa)
- Serping1 (serine (or cysteine) peptidase inhibitor, clade G, member 1): implicated via orthology, IEA based on SERPING1 (Hsa)

Further genes annotated to more specific terms (10):
Adgre5 Angpt1 F2 F7 Hs3st6 Kng1 Kng2 Myof Plg Xpnpep2

Disease: angioedema
A skin disease characterized by one or more areas of well-demarcated, non-pitting edema of deep subcutaneous tissues.
Identifier: DOID:1558
Synonyms: angioedemas; angioneurotic edema; angioneurotic edemas; angioneurotic oedema; Giant Urticaria; giant urticarias
Parent terms: is a vascular skin disease
Child terms with annotated genes: acquired angioedema (4); hereditary angioedema (10); vibratory urticaria (1)
